phagosomes
Homo sapiens, Harmonizome dataset GeneRIF Biological Term Annotations

Set type: biological term
Association: gene-biological term associations from literature-supported statements describing functions of genes
Measurement: association by literature curation

Genes (32):
- FLOT1 (flotillin 1)
- BECN1 (beclin 1)
- RAB34 (RAB34, member RAS oncogene family)
- MAPK1 (mitogen-activated protein kinase 1)
- EEA1 (early endosome antigen 1)
- UVRAG (UV radiation resistance associated)
- CD82 (CD82 molecule)
- HLA-DMA (major histocompatibility complex, class II, DM alpha)
- NSF (N-ethylmaleimide sensitive factor, vesicle fusing ATPase)
- NCF2 (neutrophil cytosolic factor 2)
- TLR4 (toll like receptor 4)
- LAMP2 (lysosome associated membrane protein 2)
- PIK3C3 (phosphatidylinositol 3-kinase catalytic subunit type 3)
- NCF1 (neutrophil cytosolic factor 1)
- CFTR (CF transmembrane conductance regulator)
- RAC1 (Rac family small GTPase 1)
- VAMP7 (vesicle associated membrane protein 7)
- RAB11A (RAB11A, member RAS oncogene family)
- TLR9 (toll like receptor 9)
- IL10 (interleukin 10)
- IRF3 (interferon regulatory factor 3)
- ABCA1 (ATP binding cassette subfamily A member 1)
- STX12 (syntaxin 12)
- NCF4 (neutrophil cytosolic factor 4)
- PLA2G4A (phospholipase A2 group IVA)
- ARHGDIA (Rho GDP dissociation inhibitor alpha)
- ITGB2 (integrin subunit beta 2)
- NLRP4 (NLR family pyrin domain containing 4)
- LAMP1 (lysosome associated membrane protein 1)
- MAP1LC3A (microtubule associated protein 1 light chain 3 alpha)
- RAB5A (RAB5A, member RAS oncogene family)
- RAB10 (RAB10, member RAS oncogene family)
